chr20 63919449 63942726
Homo sapiens, miEAA, miRBase Cluster precursor

microRNAs (7):
- hsa-mir-941-5
- hsa-mir-941-2
- hsa-mir-941-1
- hsa-mir-1914
- hsa-mir-941-3
- hsa-mir-647
- hsa-mir-941-4
